Organism: Gallus gallus
Source: Gene Ontology annotations
Aspect: cellular component
Evidence codes: IBA biological aspect of ancestor; IEA electronic annotation

Genes annotated directly (2):
- PPP3R1 (protein phosphatase 3 regulatory subunit B, alpha): part of, IBA; IEA
- ITPR1 (inositol 1,4,5-trisphosphate receptor type 1): part of, IEA

GO term: calcineurin complex
A heterodimeric calcium ion and calmodulin dependent protein phosphatase composed of catalytic and regulatory subunits; the regulatory subunit is very similar in sequence to calmodulin.
Identifier: GO:0005955
Synonyms: protein phosphatase type 2B complex
Parent terms: is a protein serine/threonine phosphatase complex; is a intracellular protein-containing complex
